Organism: Bos taurus
Source: Gene Ontology annotations
Aspect: molecular function
Evidence codes: IEA electronic annotation

Genes annotated directly (1):
- ADCY10 (adenylate cyclase 10): enables, IEA

GO term: bicarbonate binding
Binding to bicarbonate ions (CHO3-).
Identifier: GO:0071890
Synonyms: CHO3- ion binding binding; hydrogencarbonate binding
Parent terms: is a anion binding
